GO term: N-acetylgalactosamine-4-sulfatase activity
Species: Rattus norvegicus
Database: Gene Ontology annotations
Description: Catalysis of the hydrolysis of the 4-sulfate groups of the N-acetyl-D-galactosamine 4-sulfate units of chondroitin sulfate and dermatan sulfate.
Identifier: GO:0003943
Synonyms: arylsulfatase B; N-acetylgalactosamine-4-sulphatase activity
Parent terms: is a sulfuric ester hydrolase activity
Aspect: molecular function
Evidence codes: IEA electronic annotation; ISO sequence orthology; ISS sequence or structural similarity

Genes annotated directly (1):
- Arsb (arylsulfatase B): enables, IEA; ISS; ISO
